# response to caloric restriction

Organism: Rattus norvegicus
Source: Gene Ontology annotations
Aspect: biological process
Evidence codes: IEP expression pattern; ISO sequence orthology

A change in state or activity of a cell or an organism (in terms of movement, secretion, enzyme production, gene expression, etc.) as a result of a caloric restriction, insufficient food energy intake.

Genes annotated directly (11):
- Apoe (apolipoprotein E): involved in, ISO
- Cacna1s (calcium voltage-gated channel subunit alpha1 S): involved in, IEP PMID:9742952
- Cdkn2a (cyclin-dependent kinase inhibitor 2A): involved in, IEP PMID:15520862
- Gad1 (glutamate decarboxylase 1): involved in, IEP PMID:15211593
- Gad2 (glutamate decarboxylase 2): involved in, IEP PMID:15211593
- Grk2 (G protein-coupled receptor kinase 2): involved in, IEP PMID:23073237
- Hsp90aa1 (heat shock protein 90 alpha family class A member 1): involved in, IEP PMID:26745660
- Igfbp3 (insulin-like growth factor binding protein 3): involved in, IEP PMID:17635417
- Ldlr (low density lipoprotein receptor): involved in, ISO
- Rarres2 (retinoic acid receptor responder 2): involved in, IEP PMID:23328001
- Ryr1 (ryanodine receptor 1): involved in, IEP PMID:9742952

Genes annotated directly: acts upstream of or within, ISO (10):
Acacb, Chac1, Ddit3, Fasn, G6pc1, Gsta2, Gsta4, Gsta5, Nfe2l2, Nqo1

Further genes annotated to more specific terms (1):
Sirt2

Identifier: GO:0061771
Parent terms: is a response to stress; is a response to nutrient levels
Child terms with annotated genes: cellular response to caloric restriction (1)
